Gene list: SN 38
Species: Homo sapiens
Database: Enrichr library MAGMA Drugs and Diseases
Set type: genes mapped to variants associated with a trait
Resource: https://github.com/nybell/drugsets/tree/main/DATA/GENESETS

Genes (27):
ABCC1, SLCO1B1, CES2, HDAC11, HDAC1, UGT1A8, TOP1, HDAC4, HDAC10, ABCB1, HDAC6, ABCG2, UGT1A9, UGT1A10, HDAC8, ABCC2, HDAC9, HDAC5, HDAC3, BCHE, UGT1A6, CES1, HDAC7, UGT1A3, UGT1A1,
HDAC2, UGT1A4
